Compound: DL-AP5
Species: Homo sapiens
Database: Probes & Drugs

Targets (9):
- PMP22 (peripheral myelin protein 22): biochemical pActivity 4.82
- GRIN3B (glutamate ionotropic receptor NMDA type subunit 3B): biochemical pActivity 6.54
- GRIN1 (glutamate ionotropic receptor NMDA type subunit 1): biochemical pActivity 6.54
- GRIN2D (glutamate ionotropic receptor NMDA type subunit 2D): biochemical pActivity 6.54
- GRIN2B (glutamate ionotropic receptor NMDA type subunit 2B): biochemical pActivity 6.54
- GRIN2A (glutamate ionotropic receptor NMDA type subunit 2A): biochemical pActivity 6.54
- BLM (BLM RecQ like helicase): biochemical pActivity 5.35
- GRIN2C (glutamate ionotropic receptor NMDA type subunit 2C): biochemical pActivity 6.54
- GRIN3A (glutamate ionotropic receptor NMDA type subunit 3A): biochemical pActivity 6.54
